Labetalol Action Pathway
Mus musculus, PathWhiz, Enrichment Map gene sets

Identifier: PW000389
Note: members projected from human orthologs

Genes (41):
Abcc8, Abcc9, Adra1a, Adrb1, Atp1a1, Atp1a2, Atp1a3, Atp1b1, Atp1b2, Atp1b3, Atp2a2, Cacna1c, Cacna1g, Cacna1h, Cacna2d2, Cacnb1, Chrm2, Dlg1, Hcn4, Kcna5, Kcnd3, Kcne1, Kcne2, Kcnh2, Kcnj11,
Kcnj2, Kcnj3, Kcnj4, Kcnj5, Kcnj8, Kcnk1, Kcnq1, Prkaca, Prkar1a, Ryr2, Scn5a, Slc8a1, Snta1, Sntb1, Sntb2, Tpm2
